Disease: Fukuyama congenital muscular dystrophy
Species: Drosophila melanogaster
Database: Alliance of Genome Resources disease annotations
Description: A congenital muscular dystrophy-dystroglycanopathy type A that is characterized by muscle weakness, failure to thrive, severe intellectual and developmental disability, impaired vision and cardiac abnormalities and has material basis in mutation in the FKTN gene that produces the fukutin protein.
Identifier: DOID:0050559
Synonyms: FCMD; Fukuyama CMD; Fukuyama muscular dystrophy; Fukuyama Syndrome; Fukuyama type cerebromuscular dystrophy; Fukuyama type congenital muscular dystrophy
Parent terms: is a congenital muscular dystrophy-dystroglycanopathy type A
Evidence codes: IEA electronic annotation

Associated genes (1):
- Dg (Dystroglycan): marker via orthology, IEA based on DAG1 (Hsa)
